Organism: Homo sapiens
Source: Harmonizome dataset GO Biological Process Annotations 2025
Set type: biological process
Association: gene-biological process associations from curated gene annotations
Measurement: association by literature curation

Genes (27):
- CWH43 (cell wall biogenesis 43 C-terminal homolog)
- DPM1 (dolichyl-phosphate mannosyltransferase subunit 1, catalytic)
- DPM2 (dolichyl-phosphate mannosyltransferase subunit 2, regulatory)
- DPM3 (dolichyl-phosphate mannosyltransferase subunit 3, regulatory)
- MPPE1 (metallophosphoesterase 1)
- PGAP1 (post-GPI attachment to proteins inositol deacylase 1)
- PGAP2 (post-GPI attachment to proteins 2)
- PGAP3 (post-GPI attachment to proteins phospholipase 3)
- PGAP4 (post-GPI attachment to proteins GalNAc transferase 4)
- PIGA (phosphatidylinositol glycan anchor biosynthesis class A)
- PIGB (phosphatidylinositol glycan anchor biosynthesis class B)
- PIGC (phosphatidylinositol glycan anchor biosynthesis class C)
- PIGF (phosphatidylinositol glycan anchor biosynthesis class F)
- PIGG (phosphatidylinositol glycan anchor biosynthesis class G (EMM blood group))
- PIGH (phosphatidylinositol glycan anchor biosynthesis class H)
- PIGL (phosphatidylinositol glycan anchor biosynthesis class L)
- PIGM (phosphatidylinositol glycan anchor biosynthesis class M)
- PIGN (phosphatidylinositol glycan anchor biosynthesis class N)
- PIGO (phosphatidylinositol glycan anchor biosynthesis class O)
- PIGP (phosphatidylinositol glycan anchor biosynthesis class P)
- PIGQ (phosphatidylinositol glycan anchor biosynthesis class Q)
- PIGU (phosphatidylinositol glycan anchor biosynthesis class U)
- PIGV (phosphatidylinositol glycan anchor biosynthesis class V)
- PIGW (phosphatidylinositol glycan anchor biosynthesis class W)
- PIGY (phosphatidylinositol glycan anchor biosynthesis class Y)
- PIGZ (phosphatidylinositol glycan anchor biosynthesis class Z (Gwada blood group))
- SLC30A5 (solute carrier family 30 member 5)

Gene set: GPI anchor biosynthetic process
The chemical reactions and pathways resulting in the formation of a glycosylphosphatidylinositol (GPI) anchor that attaches some membrane proteins to the lipid bilayer of the cell membrane. The phosphatidylinositol group is linked via the C-6 hydroxyl residue of inositol to a carbohydrate chain which is itself linked to the protein via an ethanolamine phosphate group, its amino group forming an amide linkage with the C-terminal carboxyl of the protein. Some GPI anchors have variants on this canonical linkage. (Gene Ontology, GO_0006506)
Link: http://amigo.geneontology.org/amigo/term/GO:0006506
